Compounds and their targets, Probes & Drugs
Organism: Homo sapiens

CHEMBL2443061: TRPM8 (biochemical pActivity 7.78; cellular pActivity 8.05)
RQ 00203078: TRPM8 (biochemical pActivity 8.08; cellular pActivity 8.08)
M8-B: TRPM8 (blocker; biochemical pActivity 7.65)
AMTB: TRPM8 (blocker; biochemical pActivity 8.25; cellular pActivity 6.55)
TRPV1 antagonist 3: TRPM8 (cellular pActivity 5.13); TRPV1 (cellular pActivity 8.57)
PD217297: TRPM8 (cellular pActivity 5.17)
CHEMBL3299022: TRPM8 (cellular pActivity 5.36); TRPV1 (cellular pActivity 5.09); TRPA1 (cellular pActivity 7.58)
PD230054: TRPM8 (cellular pActivity 5.77)
SB-705498: TRPM8 (cellular pActivity 5.8); TRPV1 (blocker, antagonist; biochemical pActivity 7.1; cellular pActivity 8.03; drug target)
PD233957: TRPM8 (cellular pActivity 6.4)
TC-I 2000: TRPM8 (cellular pActivity 7.28)
AMG 333: TRPM8 (cellular pActivity 7.89)
TRPM8 antagonist 3: TRPM8 (cellular pActivity 8.26)
TRPM8 antagonist 2: TRPM8 (cellular pActivity 8.55)
FEMA 4809: TRPM8 (cellular pActivity 9.7)
thio-BCTC: TRPM8 (inhibitor, antagonist; biochemical pActivity 5.5)
elismetrep: TRPM8 (inhibitor, antagonist; biochemical pActivity 9.05; cellular pActivity 9.05; drug target)
PBMC: TRPM8 (inhibitor; biochemical pActivity 9.3)
(-)-Isopulegol: TRPM8 (partial agonist; biochemical pActivity 4.2)
WS-23: TRPM8 (partial agonist; biochemical pActivity 4.4)
PMD38: TRPM8 (partial agonist; biochemical pActivity 4.5)
(+)-menthol: TRPM8 (partial agonist; biochemical pActivity 4.8)
cooling agent 10: TRPM8 (partial agonist; biochemical pActivity 5.2)
frescolat MGA: TRPM8 (partial agonist; biochemical pActivity 5.3)
WS-3: TRPM8 (partial agonist; biochemical pActivity 5.4)
TRYPTOPHOL: TRPR (biochemical pActivity 4.63)
PD018246: TRPV1 (agonist; biochemical pActivity 5.1)
PPAHV: TRPV1 (agonist; biochemical pActivity 7.52)
MRS 1477: TRPV1 (allosteric modulator)
JTS-653: TRPV1 (antagonist; biochemical pActivity 6.63; drug target)
SB 452533: TRPV1 (antagonist; biochemical pActivity 7.41)
MAVATREP: TRPV1 (antagonist; biochemical pActivity 7.64; cellular pActivity 8.18; drug target)
JNJ-17203212: TRPV1 (antagonist; biochemical pActivity 7.8; cellular pActivity 7.19)
JYL1421: TRPV1 (antagonist; biochemical pActivity 8.1; cellular pActivity 7.58); TRPV2 (biochemical pActivity 7.43); TRPV4 (biochemical pActivity 7.43)
asivatrep: TRPV1 (antagonist; biochemical pActivity 8.21)
ABT-102: TRPV1 (antagonist; biochemical pActivity 8.46; cellular pActivity 8.96; drug target); TRPV4 (biochemical pActivity 9.0)
NGD-8243: TRPV1 (antagonist; biochemical pActivity 8.96; cellular pActivity 8.96; drug target)
GRC-6211: TRPV1 (antagonist; drug target)
DWP05195: TRPV1 (antagonist; drug target)
PMID25666693-Compound-118: TRPV1 (biochemical pActivity 10.0)
